# COMPOUND 5B  [PMID: 31287314]

Organism: Homo sapiens
Source: DGIdb

Targets (4):
- CA2 (carbonic anhydrase 2): inhibitor; GuideToPharmacology
- CA1 (carbonic anhydrase 1): inhibitor; GuideToPharmacology
- CA4 (carbonic anhydrase 4): inhibitor; GuideToPharmacology
- CA9 (carbonic anhydrase 9): inhibitor; GuideToPharmacology
